SGO2 (Homo sapiens): relations recorded in MSigDB transcription factor motif sets

SGO2 has its expression controlled by GABPA; GABPB2; SP1.